male gonadal cell
Caenorhabditis elegans, Alliance of Genome Resources curated wild-type expression

cell of male gonad.

Identifier: WBbt:0008209
Parent terms: is a Cell; is a male-specific anatomical entity
Child terms with annotated genes: linker cell (41); ves deferens cell (7)

Genes expressed here (1):
- try-5 (Trypsin-like protease try-5): (Nematoda Life Stage, in situ reporter) PMID:22125495

Further genes annotated to more specific terms (46):
rbx-1, pkc-1, yif-1, mig-5, plc-3, srsx-18, unc-5, dmd-3, srx-45, him-1, eor-1, swd-2.2, enpp-1, sek-1, hlh-12, let-70, efa-6, bar-1, lnkn-1, set-16, lag-2, nob-1, zmp-1, arx-7, cul-3,
itr-1, swm-1, mab-20, him-4, lin-29, nhr-67, smc-4, mab-3, gar-3, B0207.5, sphk-1, ten-1, msp-3, mig-2, acr-16, lin-17, rme-4, wrm-1, glr-2, pqn-41, gon-1
